Organism: Homo sapiens
Source: TFLink, small-scale evidence

Targets (1):
- EGR2 (early growth response 2): inferred by curator [TRRUST]; PMID 29087512, 22510410

Transcription factor: SCD5 (stearoyl-CoA desaturase 5)
